SRMS (src-related kinase lacking C-terminal regulatory tyrosine and N-terminal myristylation sites)
Homo sapiens, KEA3, GTEx.coexp library

Content: genes co-expressed with the kinase across GTEx samples

Co-expressed genes (300):
PLPP2, KRTAP4-3, TSEN54, KRTAP8-1, HOXC13, KRTAP9-4, SLC25A5, CA2, KRTAP19-1, LLGL2, EPHB3, CDC42BPG, NHSL3, KRTAP1-5, KRTAP26-1, KRTAP4-9, OSBPL7, LRRC15, KRTAP10-4, MEN1, KRTAP2-1, TRAF4, ARSH, C9orf152, TMEM171,
ATF6B, NEU2, KRT81, PDCD4, TOX3, ATP2C2-AS1, TMEM238, KRT34, ARSD, ATP2A3, KRTAP4-11, KRTAP10-9, LRBA, KRT37, KRTAP13-2, STX19, KRTAP4-2, KRT73, KRTAP5-10, PLXNB2, KRTAP2-2, ARRDC1, VAMP8, SPINT1, FXYD3,
SACK1E, PAK4, PRR15L, FOXH1, ADTRP, ARFIP2, HSBP1L1, OVOL2, MT4, PRRG2, GALE, CTNND1, ANKRD22, DNASE1L2, LINC00504, SCAMP2, AP1M2, DLX4, PRR9, PANK3, DSG4, KRTAP1-3, IL17RE, GAK, KRTAP1-4,
MOGS, ELMO3, KRTAP5-1, IHH, DEGS2, KRTAP3-2, LRRC45, MST1R, PLA2G2E, KRT33B, FHDC1, S100A3, KRTAP19-3, INAVA, KRTAP5-11, KRTAP3-3, AFTPH, CC2D1A, ATP2C2, KRT25, IRX2, KRT31, KRTAP4-12, FARP2, CAPN15,
PPFIBP2, MSX2, KDF1, DUS1L, RTL10, KRTAP4-1, BAIAP2L1, SERINC2, RHPN2, GALNT3, KRT75, KRT26, KRTAP4-6, SLC9A2, RNF43, SP6, F2RL1, KRTAP17-1, DOP1B, CXXC1, KRTAP5-7, SIPA1L3, KRTAP10-10, ASCL4, KRTAP12-3,
KRT27, STAP2, PFKL, KRTAP5-2, CAPN12, CCDC186, KRTAP5-6, SLC44A4, LINC00868, VWA2, RASSF6, ST6GALNAC1, KRT38, ILDR1, KRTAP12-2, TMEM238L, CDH1, VSIG2, ERBB3, SH2D3A, MYO5B, CAPN9, ESRP1, GRHL2, ARHGAP8,
RASSF7, GPRC5C, KRTAP5-3, TJP3, CBLC, KRTAP10-3, KRTAP12-1, TMC4, KRT83, ERP29, KRTAP4-4, ANO9, PLPP6, KRT32, KRT36, KRT72, PLA2G2F, VILL, PSORS1C2, LRRC31, KRTAP9-3, CRB3, ARHGEF16, EPN3, PROSER1,
KRTAP10-1, SMIM22, FOXA1, KRTAP10-2, APH1A, TRPM4, DOK4, IL38, CHMP4C, CAMSAP3, TET3, MISP3, CALHM4, B3GNT3, PTPRF, GALNT7, IP6K2, EDARADD, ESRP2, HEPHL1, FBXL6, HNF1A-AS1, SPINT1-AS1, ACTBL2, GPRC5D,
KRT71, KRTAP16-1, KRT87P, ZNF726, TMEM54, TNK1, KRTAP5-9, MYB, KRTAP5-8, GGT6, NFE2L3, ANKZF1, SLC35A3, GTF3C2, KRTAP10-11, ERN2, KRT82, FABP9, PRSS8, KRTAP29-1, KRTAP10-6, DNM2, PRPF38B, KRTAP4-8, C1orf210,
LY6G6D, EPRS1, LIPH, KRTAP5-4, GALNT12, KRTAP13-1, LCE3C, CA9, KRT74, KRTCAP3, BIK, SLC22A23, TCHHL1, LSR, CD2AP, B4GALNT3, ST14, SGSM3, LYG2, SEMA4G, KRTAP2-4, ZNF700, RABEP2, PIK3C2G, KRT33A,
KRTAP19-5, COASY, FOXN1, KRT40, SYTL1, KRTAP9-9, KRTAP23-1, KRTAP9-8, AP1B1, TCHH, PADI3, KRTAP4-7, TMPRSS2, RBM47, KRTAP11-1, KRTAP12-4, KRT28, KRTAP19-4, RCC2, AGR2, KRTAP4-5, AP1G2, MREG, KRTAP5-5, KRTAP3-1,
KRTAP9-2, KRTAP24-1, KRTAP1-1, KRT86, KRT85, CWH43, KRT19, ZNF440, TGM6, KRTAP10-8, KRTAP10-5, HPS4, SEL1L3, KRT35, KRTAP2-3, CGN, GLOD4, CYP2R1, TMEM161B, VSIG8, KRTAP10-12, KRTAP19-7, B4GALNT2, DLX3, KRT39
